Relations of Homo sapiens HS6ST3 in MSigDB transcription factor motif sets, through Pathway Commons

HS6ST3 has its expression controlled by E2F1; E2F4; FOXO4; GATA1; GATA2; HNF1A; HSF1; HSF2; LEF1; MAZ; MYOD1; PAX4; POU3F2; RB1; SP1; STAT3; TCF3; TFDP1; TFDP2; TP53; ZBTB14; ZEB1.